Organism: Homo sapiens
Source: Harmonizome dataset TISSUES Curated Tissue Protein Expression Evidence Scores
Set type: tissue
Association: protein-tissue associations by integrating evidence from manual literature curation
Measurement: association by literature curation

Genes (24):
- ATP6AP2 (ATPase H+ transporting accessory protein 2)
- PEAK1 (pseudopodium enriched atypical kinase 1)
- C1orf198 (chromosome 1 open reading frame 198)
- XRN1 (5'-3' exoribonuclease 1)
- SLC16A4 (solute carrier family 16 member 4)
- PLAU (plasminogen activator, urokinase)
- ARHGAP5 (Rho GTPase activating protein 5)
- P2RX5 (purinergic receptor P2X 5)
- DIAPH3 (diaphanous related formin 3)
- SLC30A4 (solute carrier family 30 member 4)
- ZFHX4 (zinc finger homeobox 4)
- AQP1 (aquaporin 1 (Colton blood group))
- VEGFA (vascular endothelial growth factor A)
- ARHGEF10L (Rho guanine nucleotide exchange factor 10 like)
- NAA60 (N-alpha-acetyltransferase 60, NatF catalytic subunit)
- SERPINB7 (serpin family B member 7)
- WDR81 (WD repeat domain 81)
- SLCO3A1 (solute carrier organic anion transporter family member 3A1)
- DOCK7 (dedicator of cytokinesis 7)
- PGM1 (phosphoglucomutase 1)
- OSTC (oligosaccharyltransferase complex non-catalytic subunit)
- ELAPOR2 (endosome-lysosome associated apoptosis and autophagy regulator family member 2)
- TRIM46 (tripartite motif containing 46)
- WNT5A (Wnt family member 5A)

Gene list: renal glomerulus
Globular tufts of capillaries, one projecting into the expanded end or capsule of each of the uriniferous tubules, which together with its surrounding capsule (glomerular capsule) constitute the renal corpuscle. (BRENDA Tissue and Enzyme Source Ontology, BTO_0000530)
